Organism: Homo sapiens
Source: Orphanet rare diseases and associated genes

Associated genes (1):
- SPAST (spastin): disease-causing germline mutation(s), PMID:17895902

Disease: Autosomal dominant spastic paraplegia type 4
A rare form of hereditary spastic paraplegia with high intrafamilial clinical variability, characterized in most cases as a pure phenotype with an adult onset (mainly the 3rd to 5th decade of life, but that can present at any age) of progressive gait impairment due to bilateral lower-limb spasticity and weakness as well as very mild proximal weakness and urinary urgency. In some cases, a complex phenotype is also reported with additional manifestations including cognitive impairment, cerebellar ataxia, epilepsy and neuropathy. A faster disease progression is noted in patients with a later age of onset.
Identifier: ORPHA:100985
Parent terms: is a Pure or complex autosomal dominant spastic paraplegia
